Organism: Homo sapiens
Source: Probes & Drugs

Targets (4):
- KMT2A (lysine methyltransferase 2A): biochemical pActivity 5.2
- NFO: biochemical pActivity 4.75
- MEN1 (menin 1): biochemical pActivity 5.2
- RORC (RAR related orphan receptor C): biochemical pActivity 5.15

Compound: scopolamine
